Organism: Danio rerio
Source: Alliance of Genome Resources curated wild-type expression
Aspect: zebrafish anatomy

Genes expressed here (6):
- cebpa (CCAAT enhancer binding protein alpha): (Segmentation:14-19 somites, RNA in situ) PMID:23220656
- gfi1aa (growth factor independent 1A transcription repressor a): (Segmentation:20-25 somites, RNA in situ) PMID:23220656; (Segmentation:14-19 somites, RNA in situ) PMID:23220656
- lcp1 (lymphocyte cytosolic protein 1 (L-plastin)): (Pharyngula:Prim-5, RNA in situ) PMID:28877957; (Segmentation:14-19 somites, RNA in situ) PMID:28877957; 3 more
- mpx (myeloid-specific peroxidase): (Segmentation:14-19 somites, RNA in situ) PMID:28877957; (Pharyngula:Prim-5, RNA in situ) PMID:28877957; 1 more
- npsn (nephrosin): (Pharyngula:Prim-5, RNA in situ) PMID:21901140
- spi1b (Spi-1 proto-oncogene b): (Larval:Protruding-mouth, immunohistochemistry) PMID:17875807; (Segmentation:14-19 somites, RNA in situ) PMID:23220656; 6 more

Structure: granulocyte monocyte progenitor cell
A progenitor cell committed to the granulocyte and monocyte lineages.
Identifier: ZFA:0009251
Synonyms: colony forming unit granulocyte macrophage; GMP; granulocyte-macrophage progenitor
Parent terms: is a anatomical entity; is a hematopoietic cell
